# PMC6013423-41598 2018 27711 MOESM1 ESM.xls-Up-Regulated-Gene Symbol

Organism: Homo sapiens
Source: Enrichr library Rummagene signatures
Set type: gene sets mined from supplementary tables of open-access papers
Resource: https://rummagene.com/

Labelled up (1060):
AARSD1, AATF, ABCB5, ABCC4, ACAD11, ACHE, ACKR5, ACOT11, ACSBG1, ACSL6, ACY1, ADAM12, ADAM19, ADAM33, ADAM7, ADAMTS2, ADAMTS5, ADAMTSL5, ADGRA1, ADGRA2, ADI1, ADORA3, ADRA1A, AEBP1, AEBP2,
AEN, AFDN, AFF3, AFG3L2, AGAP1, AGO4, AGTR1, AHCY, AHCYL1, AKT1, ALAS2, ALDH1A1, ALDH8A1, ALDOC, ALG1, ALG13, ALG1L2, ALKBH5, ALX4, ALYREF, ANAPC7, ANGPT4, ANGPTL6, ANK3, ANKDD1A,
ANKK1, ANKRD10, ANKRD11, ANKRD24, ANKRD33, ANKRD35, ANO10, ANXA4, AP1B1, AP2A2, AP3B2, AP3M1, AP3M2, AP5S1, APBA3, APOL1, APOL2, AQP1, AQP6, ARHGAP25, ARHGAP26, ARHGAP4, ARHGAP5, ARHGEF18, ARL5B,
ARMC3, ARPC5L, ARSI, ARSJ, ARSK, ART1, ASB11, ASB7, ASCL5, ASNS, ATAD1, ATAD3A, ATAD3B, ATAD3C, ATG10, ATG3, ATM, ATOH8, ATP6V0A4, AUP1, B3GAT3, B4GALNT3, BAHCC1, BANP, BBS1,
BBS12, BCAR1, BCL11A, BCR, BDNF, BDP1, BFSP2, BGN, BICD2, BLOC1S3, BMAL2, BMERB1, BMP10, BMP8A, BMP8B, BNIP3L, BPI, BRD3, BRD9, BTBD7, BTC, BTG4, BTNL9, BUD13, C8B,
CA10, CABP2, CACNB2, CACNB3, CADPS, CALML4, CALML5, CALN1, CAND2, CAPN1, CARD19, CASQ2, CATSPER4, CBX2, CBX3, CBX6, CCDC107, CCDC183, CCDC47, CCDC57, CCDC78, CCDC86, CCDC87, CCDC9, CCK,
CCL28, CCN6, CCNG1, CCPG1, CCR10, CCT3, CD209, CD300E, CD302, CDC42, CDH18, CDH20, CDK15, CDKN1C, CEACAM21, CEND1, CEP120, CFAP157, CFAP298, CFAP47, CFAP58, CFAP65, CHAT, CHCHD10, CHID1,
CHKB, CHRAC1, CHRNA2, CHRNA6, CHST3, CHST4, CHTOP, CHUK, CIART, CIB2, CILP2, CIPC, CKAP2L, CLCN2, CLDN15, CLOCK, CLYBL, CNPY2, COL15A1, COL4A2, COL5A3, COL6A2, COMMD9, CPB2, CPSF1,
CREB3L1, CRELD2, CRIP1, CRIP2, CRIPT, CRYBB2, CSF2, CSNK1G2, CSTPP1, CTRC, CTTN, CTTNBP2NL, CUX1, CXXC1, CYB5A, CYB5D1, CYBRD1, CYGB, CYP11B1, CYP11B2, CYP1A1, DAND5, DBP, DCAF17, DCP2,
DCTN3, DDX31, DENND1A, DENND5A, DGAT2L6, DGCR6, DGCR6L, DGKG, DHDH, DHRS4, DHRS4L1, DHRS4L2, DHRSX, DHX32, DLGAP4, DLX4, DMBT1, DNA2, DNAAF9, DNAH1, DNAH11, DNAH6, DNAJB1, DNAJC13, DNAJC15,
DNAJC30, DNASE1L1, DNM1L, DPP6, DPP7, DRC4, DUOXA1, EAF2, EBPL, EDN1, EEFSEC, EFCAB3, EFHB, EFHD2, EFTUD2, EID2B, EIF2AK2, EIF2S3, EIF2S3B, EIF5, EIF5A, EIF5AL1, EIF6, ELAPOR1, ELK1,
ELMO2, ELMO3, EML2, EML4, EOMES, EPHA6, EPHX4, ERCC6, ESR2, EXD1, EXOC3L1, EXOC4, EYA1, F8A1, F8A2, F8A3, FA2H, FAAP20, FAM114A1, FAM124B, FAM184A, FAM20A, FAM221A, FAM78A, FANCA,
FARS2, FASTK, FAT3, FAXC, FBLIM1, FBXL16, FBXL18, FBXW7, FEM1A, FES, FGA, FGF1, FGFR3, FHL5, FKBP11, FLCN, FLRT3, FLT4, FMN2, FMO2, FNDC1, FNDC3B, FOXB2, FOXK1, FOXS1,
FRS2, FSCN2, FTL, FUOM, FUT4, GADD45A, GALNT14, GALNT9, GAS1, GBX1, GFRA2, GGPS1, GHDC, GIT2, GJB3, GJB4, GJC1, GK5, GKN1, GLIS1, GLS, GLT8D2, GMCL1, GMCL2, GNAS,
GNE, GOLT1A, GPM6B, GPR183, GPS1, GRIA2, GRIK5, GRIP2, GRM6, GSN, GZF1, H2BC13, H2BC26, H2BW1, H3C13, H3C14, H3C15, HAUS3, HAUS7, HAX1, HCAR1, HCAR2, HCAR3, HEATR1, HEATR5B,
HES3, HEY1, HFE, HIC1, HIF3A, HINT2, HJV, HMGN2, HMX2, HNF1A, HNRNPUL1, HOXA3, HOXA5, HOXA9, HOXC4, HOXC8, HOXD1, HP, HPN, HPR, HPS4, HRH1, HSD3B7, HSPA12A, HSPBAP1,
HSPG2, HTR2A, HTRA2, HVCN1, IDUA, IFRD2, IFT38, IFT52, IGFALS, IGFBP4, IL10RA, IL15RA, IL17C, IL17RD, IL23R, IL7, IMMP2L, IMP3, IMPDH2, INKA2, IPO4, IQCF1, IRAK1, IRX3, ITGAE,
ITGB7, ITPR2, IZUMO1, KAZALD1, KCNA4, KCNAB2, KCND3, KCNE2, KCNIP4, KCNJ4, KCNK10, KCNK13, KCNK5, KCNMB2, KCNS1, KCNT1, KCTD7, KDM4B, KIF13A, KIF1A, KLF6, KLHL21, KLHL26, KLHL6, KLK10,
KMT5A, KRAS, KRT10, KRT16, KRT19, LAG3, LAMTOR3, LCN12, LDLRAD2, LDLRAD4, LGMN, LIG3, LILRA1, LILRA2, LILRA3, LILRA4, LILRA5, LILRA6, LILRB1, LILRB2, LILRB5, LIN7B, LMAN1L, LMCD1, LMF2,
LMTK3, LRCH1, LRRC10, LRRC2, LRRC23, LRRC37A, LRRC37A2, LRRC37A3, LRRC37B, LRRC45, LRRIQ1, LRSAM1, LSG1, LSM1, LSM14B, LTF, LYPD3, LYPD4, MAD1L1, MAGEA1, MAGEA10, MAGEA11, MAGEA12, MAGEA2, MAGEA2B,
MAGEA3, MAGEA4, MAGEA6, MAGEA8, MAGEA9, MAGEA9B, MAGI2, MAML3, MAMLD1, MAN2B1, MAP1B, MAP2K1, MAP2K3, MAPT, MASP1, MAST1, MBOAT7, MCAT, MCEE, MCF2, MCF2L, MCM5, MDN1, MED6, MED7,
MEF2C, MESD, METRNL, MIB2, MICA, MICB, MIDEAS, MIMS2, MKLN1, MLH3, MLLT3, MMP23B, MMP25, MMUT, MON1B, MORC1, MROH8, MRPL20, MRPL28, MRPL46, MRPL55, MSH3, MSI2, MSR1, MT1X,
MT2A, MTAP, MTCH1, MTCL2, MTCP1, MTHFSD, MTMR11, MTMR3, MXD4, MYO9B, NACC2, NAPRT, NAPSA, NAV1, NBN, NCAM1, NCOA4, NDST4, NDUFAF2, NDUFAF3, NDUFB11, NDUFB2, NEDD4, NEDD4L, NEIL3,
NEK10, NEO1, NEUROD2, NF2, NFATC1, NFRKB, NHSL1, NKX6-2, NLRC4, NMUR2, NOG, NOL4, NOP53, NPB, NPFFR1, NPHS1, NPM1, NPR1, NPTN, NR2E3, NR2F1, NREP, NRXN3, NSD2, NSUN6,
NT5C3A, NTN3, NTNG1, NUDT10, NUDT11, NUDT22, NUDT4, NUDT9, NUP188, NUP214, NUP62, NUP98, NXN, OBI1, OCA2, OGFOD2, OGFR, OGT, ONECUT2, OPN4, OR4D11, OR4K5, OR52E5, OR6C76, OR6K2,
ORC5, OSBPL5, OSBPL8, OTUD3, OTUD6A, P2RX4, PALM2AKAP2, PAPOLG, PAPPA2, PAQR7, PARP11, PARPBP, PCBP3, PCCB, PCDHA13, PCDHB16, PCDHB5, PCDHGA2, PCGF6, PCTP, PDE1B, PDE4A, PDE6G, PDLIM5, PDRG1,
PDYN, PEMT, PFKL, PFN4, PGK2, PGS1, PHAF1, PHETA1, PHF14, PHF7, PHKA2, PHKG2, PHLDA3, PHLDB1, PHOSPHO2, PIERCE1, PIGL, PIGM, PIGP, PIGW, PIGY, PIMREG, PITX1, PLA2G2E, PLA2G2F,
PLAC9, PLCB3, PLCB4, PLK1, PLXNB1, PLXNB2, PMPCA, PNPLA6, POFUT3, POLD1, POLM, POLR2J, POLR2J2, POLR2J3, POLR2L, POLR3B, POP5, PP2D1, PPEF2, PPHLN1, PPME1, PPP1CB, PPP1R12C, PPP3R1, PRF1,
PRKAR1B, PRKG1, PRLHR, PROKR1, PRORP, PROZ, PRPF31, PRPS1L1, PRR11, PRRX1, PRSS33, PSMG2, PSTPIP2, PTGES3L-AARSD1, PTGFRN, PTPN7, PTPRC, PURG, PUS7, PWWP2B, PYCARD, RAB37, RAB40C, RAB42, RAD18,
RAD51, RAD51C, RALGAPA2, RANBP2, RANBP6, RAP1A, RAP2A, RAPGEF6, RARB, RASSF1, RASSF5, RBFA, RBM15, RBM24, RBM26, RBP3, RBPMS2, RBX1, RCAN3, RCC1L, RELB, RELCH, RETN, RGS7BP, RHOB,
RHOD, RHPN2, RHPN2P1, RINT1, RITA1, RND2, RNF11, RNF113A, RNF150, RNF166, RNF185, RNF41, ROBO1, ROCK2, RP1, RPAIN, RPL3L, RPL4, RPS6KA5, RSBN1, RSL24D1, RSPH9, RSPO2, RTL5, RTN2,
RUNDC1, RUNX1, RYR1, S100A4, SAA1, SAA2, SAA4, SACK1G, SACM1L, SAXO6, SBF1, SBK1, SBSN, SCAND1, SCN4B, SCRT1, SCRT2, SCUBE1, SDF4, SDHAF3, SEMA4C, SERBP1, SERPINB13, SERPINB5, SERPING1,
SESN1, SETD2, SFSWAP, SGO1, SH2D4B, SHB, SHLD1, SIRPA, SIRT7, SIX4, SKI, SLA, SLC10A7, SLC11A2, SLC16A10, SLC25A45, SLC26A8, SLC27A4, SLC2A8, SLC2A9, SLC35D4, SLC39A4, SLC49A3, SLC4A5, SLC52A1,
SLC52A2, SLC6A18, SLC6A5, SLC7A9, SLC9A4, SLIRP, SMIM29, SND1, SNED1, SNRPB, SNRPN, SNURF, SNX22, SNX9, SOCS3, SOWAHC, SOX3, SP8, SPA17, SPAG1, SPAG11A, SPAG11B, SPATA6, SPEG, SPESP1,
SPHK2, SPON2, SPRR4, SPTBN5, SPTLC3, SQOR, SQSTM1, SREK1, SRP68, SSBP4, SSNA1, ST13, ST13P4, ST13P5, STAMBPL1, STAT5B, STEAP2, STMN4, STX2, SUFU, SUGP2, SUGT1, SULF1, SULT2B1, SUPT6H,
SYCN, SYNJ2, SYNM, SYP, SYT10, SYT15, SYT15B, SYT16, TACC2, TADA3, TAL1, TANGO2, TARBP1, TBC1D10C, TBC1D2, TBC1D25, TBL1XR1, TBX1, TBX10, TBX6, TBXAS1, TCF21, TCHP, TCTA, TDRKH,
TECPR2, TEDC1, TELO2, TESK1, TFDP1, TFDP3, TFE3, TFEB, TFF2, TGM7, THAP3, THY1, TICAM1, TJP3, TLCD3A, TM4SF5, TMC8, TMEM107, TMEM143, TMEM144, TMEM163, TMEM240, TMEM255B, TMEM260, TMEM41A,
TMEM41B, TMEM71, TMEM79, TMEM86B, TMEM87A, TMEM89, TMPRSS12, TMPRSS4, TNFRSF14, TNIP1, TNNT2, TNS4, TOP1MT, TOR1AIP2, TP53TG5, TP63, TPD52L3, TRIM39, TRIM50, TRIOBP, TRIP12, TRMO, TRMT1, TRMT10C, TRPM7,
TSHZ3, TSPAN32, TSPAN9, TTC23, TXNDC12, TXNL1, UBA1, UBA7, UBAP2, UBC, UBE2G2, UBE2Q2, UBE3D, UBE4A, UBN1, UBR2, UBXN11, UBXN6, UCMA, UNC13D, UNC45B, UNC5CL, UNKL, UQCRH, UQCRHL,
USP11, USP28, USP37, USP44, USP5, USP50, USP53, USPL1, VAT1, VCAN, VCP, VEZF1, VIPAS39, VMO1, VN1R17P, VN1R5, VPS9D1, VSIR, VWCE, WBP11, WDR18, WDR3, WDR59, WDR5B, WDR88,
WFIKKN2, WTAP, WWOX, XKR5, XRCC1, YES1, YIF1A, YIPF1, YIPF7, YTHDF1, YWHAB, ZBTB16, ZBTB32, ZBTB5, ZCCHC7, ZCCHC9, ZDHHC8, ZEB1, ZFAT, ZFHX3, ZFP2, ZFP82, ZFR, ZFR2, ZFYVE16,
ZGRF1, ZKSCAN1, ZKSCAN2, ZMIZ1, ZMYM1, ZNF217, ZNF282, ZNF354B, ZNF358, ZNF367, ZNF418, ZNF428, ZNF45, ZNF451, ZNF483, ZNF486, ZNF506, ZNF518A, ZNF536, ZNF541, ZNF628, ZNF679, ZNF683, ZNF689, ZNF7,
ZNF722, ZNF735, ZNF740, ZP1, ZSCAN21, ZSCAN4, ZSCAN5A, ZSCAN5B, ZSCAN5C, ZSCAN5DP

Study: PMC6013423
